cleft lip/palate
Homo sapiens, GenCC gene-disease validity submissions

Identifier: MONDO:0016044

Genes (7):
- AFDN (afadin, adherens junction formation factor): limited (autosomal dominant, PanelApp Australia) PMID:36384317
- ARHGEF38 (Rho guanine nucleotide exchange factor 38): moderate (autosomal dominant, PanelApp Australia) PMID:36493769
- DLG1 (discs large MAGUK scaffold protein 1): limited (autosomal dominant, PanelApp Australia) PMID:28926086
- FST (follistatin): limited (autosomal dominant, PanelApp Australia) PMID:31215115
- PLEKHA5 (pleckstrin homology domain containing A5): moderate (autosomal dominant, PanelApp Australia) PMID:29805042
- PLEKHA7 (pleckstrin homology domain containing A7): moderate (autosomal dominant, PanelApp Australia) PMID:29805042
- RIC1 (RIC1 partner of RAB6A GEF complex): strong (autosomal dominant, PanelApp Australia) PMID:31932796 PMID:36493769
